Set: contact site
Species: Homo sapiens
Database: Harmonizome dataset COMPARTMENTS Text-mining Protein Localization Evidence Scores
Description: Sites of close apposition of the inner and outer mitochondrial membrane. (Gene Ontology, GO_0044289)
Set type: cellular component
Association: protein-cellular component associations from automated text-mining of biomedical literature
Measurement: association by text-mining

Genes (240):
HK1, NECTIN1, CERT1, VCL, OSBP, LCP2, CIDEC, CDH1, PPIF, LCK, TEC, TRBJ2-5, CD4, FN1, PISD, PMPCA, AFDN, TRMT61B, NME4, IMMT, SRC, CDH2, NCAM1, ITK, FSHR,
OSBPL3, DNAJC11, MYO9B, CHCHD3, TBC1D10C, GJA1, GTF2B, CADM3, OSBPL1A, APOOL, NLRP2, MAP4K1, SUOX, CDR2, HLA-A, BAX, POLR2C, TIMM23, PCDH19, ACBD3, STAR, LHCGR, MBP, HLA-DRB1, VPS39,
CDC42, PITPNM1, PITPNC1, GK, ICAM1, PPM1L, TRMT61A, SH2D5, LYZ, DBI, TSPO, ATAD3A, MAP4K2, RHO, DENND1C, CD247, GBF1, SLC25A3, APOO, TJP1, DDX52, KCNIP3, HSPD1, CKMT1B, VAV1,
HLA-C, PROS1, PLVAP, JUP, OSBPL2, PITPNM2, PCDH17, KLHL20, KLRK1, TRAC, CTTN, CMC1, IQGAP1, SAMM50, SEMA4B, GUCA1A, CLNK, CADM4, LAT, BCL2L1, PLEK, TMSB4X, ESYT2, ITGA3, CLCF1,
RAB35, FSD1, TPI1, RAPH1, OCLN, GZMB, ERVW-1, RAC3, OSBPL10, RAC1, RAB13, NUP88, POLR1D, CD2AP, GTF3A, JAML, PTK2B, MESD, CD300LF, NECTIN2, ERI1, APLP1, CNTN2, ANXA2, PTBP3,
LIMS2, VIPR1, CD151, DSP, EPGN, LIMS3, HLA-DRB4, PRF1, HEPACAM, PLCH2, NME3, OSBP2, PTH2R, ATAD3C, CKMT1A, WDR11, MSMB, XIRP1, LOXL1, APLP2, HSD3B1, STPG1, HSPA14, PXN, SEBOX,
TNC, RETREG1, OSBPL8, SELL, POLR2G, FGFRL1, RPL18, INSR, CHRM2, CELF2, ADRA2A, DAPP1, PALM, ILK, FYN, CGN, HK2, HLA-E, CHURC1, ADCY2, XIRP2, CHRM3, IL31, CASP8, HLA-B,
LCN1, CKMT2, STX4, WHAMM, PRNP, SLC37A1, VASP, LILRB1, IGHV4-39, TNFRSF14, CALD1, H2AC20, H2AC19, H2AC18, CKB, CXADR, DOCK11, ULBP2, HLA-F, HCG4P11, RPL35, PLAU, VDAC1, RAPSN, MADD,
CD2, GZMH, CCR5, ICAM4, GSN, JMY, CHCHD4, ATG10, ARHGEF28, GSTA3, CLDN5, LILRP1, NTM, VAMP1, COTL1, GSTA2, IL6, GSTA4, GSTM2, GSTA1, MPP3, CD200R1, SKA1, KLHL2, DCTD,
KLRC2, IGHV3-9, PTPRM, IGHV5-51, OMA1, BTF3, NCKAP1, CD63, AKT1, RERE, NME2, MFN2, FNDC3A, NXN, CALM3
